# ZNF552 (zinc finger protein 552)

Organism: Homo sapiens
Source: ChEA3 tissue library, fibroblast
Content: genes co-expressed with the factor in samples of this tissue

Co-expressed genes (300):
RP11-622A1.1, FOXD4L1, KARS1P1, RP11-265B8.5, RP11-386I23.1, ZNF12, RP1-253B10.1, GABRA6, RP11-737O24.3, MRPL35P3, PDC, XPNPEP3, ANKS6, RP11-234A1.1, BRD7, SNRPBP1, ANKFY1, RP11-19G24.2, LRRC37A16P, TTC4, CPEB3, RP11-124D2.7, RASGRP1, RP3-352A20.1, CTD-2545M3.6,
LETM2, KRAS, EBNA1BP2, B4GALT6, EIF4ENIF1, SFXN2, CTD-3105H18.18, RP11-624J6.2, AL353662.1, NIM1K, DUXA, RP11-480I12.9, TTC16, CEP83, CDH17, EXOG, FGGY, HTR7P1, ANKRD16, B3GALNT2, ENDOU, RP11-404P21.9, FAM221A, ANKK1, TTYH1,
C1orf167, PUM3, PPP5D1P, GFI1B, MRPS28, TAF8, DMBT1L1, RASSF6, CYP2B7P, CTSW, KRIT1, ZBTB3, AL365202.1, MPV17L, DEPDC5, ANKRD36B, RPS24P12, CEACAM1, NYAP2, RP11-462B18.1, CIBAR1, TCF23, YWHAQP5, CCNE1, HAMP,
ADGRG2, MCF2L2, EYS, IKZF3, RPL23P10, G6PC2, EPB41L4A, AL132640.1, FAM186A, CEACAM22P, NHSL2, GP6, C1orf174, NR1I3, SLC36A3, PCDHA9, ZFP14, CFAP97D1, SGSM1, PRR19, ACOT11, RNF125, INO80C, PAEP, SLFN12L,
SLC26A8, PLEKHH1, UBBP2, AC016712.1, PHC3, CA5A, MYLK3, SLC60A2, RP11-307A17.2, MEFV, SACK1F, OTUD3, RP11-583F2.1, TMEM145, SEC14L4, TAF1L, AARSD1, SPATA6L, ZNF674, ZNF620, PHYHD1, KLHL6, AC110926.4, CRYBB2P1, RPS6KA5,
HSPE1P10, RPS23P6, DNAAF1, RP1L1, ZNF345, RPS18P9, FUT6, TLCD3B, ATP6V0D2, KCNAB1, ZNF665, PDE6A, SIGLEC11, ASS1P5, SLC7A5P1, ZNF510, HERC4, NLRP12, GYG2P1, AC156455.2, STMND1, TSLIG3C, CHST6, AC004813.1, TNFRSF9,
CSTL1, HERC2P5, CTD-2515H24.1, PLEKHD1, ABHD1, BPHL, FCAR, CLEC4M, METTL8, FFAR4, LRRC74B, RP1-274L7.4, HERC2P8, CCL22, LRRC37A13P, PRRG4, CTCFL, RPL7P58, TRIM58, NPM1P47, RP11-231C14.4, KLK10, WNT9B, PTCHD1, EXOC3L2,
CACNB4, TBC1D27P, AC016549.1, RP5-1000K24.2, RP11-109N23.6, TRIM73, AC093106.4, RP11-339B9.1, ZNF814, VENTXP4, RP11-566K19.12, ZC3H12D, LPO, KCNE3, LA16C-431H6.6, C2orf81, CRYZL1, RP11-231P20.2, FER1L5, TVP23C, EPS15P1, CCDC125, LDLRAD1, PINLYP, DOCK5,
SLC34A2, DDHD1, BDH1, ZNF713, SERPINA10, CEACAM8, RP11-382D8.5, BMS1P1, CCDC200, POLN, MYO1G, MTFMT, FRMPD3, CABP4, INPP5B, PSPN, DNAJC24, POU2AF1, TMEM105, ZNF587, GGT6, RP11-240E2.2, SYNE4, MYOZ3, PMP2,
RP11-927P21.5, AC007326.1, FAM47E, SLC15A1, TRAPPC2, TMEM266, KLRD1, NIBAN3, FAAP24, SULT2B1, RPL36AP53, ZNF280D, RPL5P17, TMEM68, CTD-2521M24.4, OLA1P3, ZNF780B, VSTM1, MEI1, ENPP6, ZNF506, FTLP6, RINL, SIDT1, HTN3,
TMPRSS11BNL, CYP4F8, KIR3DX1, UNC80, ZNF169, AGXT, NOS2P3, CLEC7A, SLC47A1, NOS1, MRPS17P1, SH2D3A, RP11-226E21.4, DHDDS, CRIPTO3, RRP8, SLC71A3P, DCP1A, CMB9-22P13.1, MDS2, ZNF37A, C4BPB, MRO, ZNF793, RP11-809N15.3,
PMCHL1, CR1, MRLN, ZNF233, ZNF626, RP11-359P18.2, RP11-231P20.6, RP11-244E17.1, SARM1, INGX, FRRS1L, NAA15, OR2L9P, PCDHA4, CARD14, RP11-344N17.2, RP11-567M21.3, APOC1P1, LRMDA, PUS1, ATP10B, BICDL2, SENP6, CYP4B1, RP3-449O17.1
